# congenital disorder of glycosylation type IIv

Organism: Homo sapiens
Source: Alliance of Genome Resources disease annotations
Evidence codes: IAGP association of genotype and phenotype

A congenital disorder of glycosylation type II that is characterized by neurodevelopmental delay and variable facial dysmorphisms and that has material basis in homozygous or compound heterozygous mutation in the EDEM3 gene on chromosome 1q25.

Associated genes (1):
- EDEM3 (ER degradation enhancing alpha-mannosidase like protein 3): implicated, IAGP

Identifier: DOID:0051050
Synonyms: CDG2V; congenital disorder of glycosylation, type 2V; EDEM3-RELATED DISORDER
Parent terms: is a congenital disorder of glycosylation type II; is a autosomal recessive disease
